Organism: Pseudomonas aeruginosa PAO1
Source: Gene Ontology annotations
Aspect: molecular function
Evidence codes: IBA biological aspect of ancestor; IEA electronic annotation

Genes annotated directly (1):
- miaA: enables, IEA; IBA

GO term: tRNA dimethylallyltransferase activity
Catalysis of the reaction: adenosine(37) in tRNA + dimethylallyl diphosphate = N(6)-dimethylallyladenosine(37) in tRNA + diphosphate.
Identifier: GO:0052381
Synonyms: dimethylallyl-diphosphate:tRNA dimethylallyltransferase activity; tRNA N6-adenosine-37 dimethylallyltransferase activity
Parent terms: is a transferase activity, transferring alkyl or aryl (other than methyl) groups; is a catalytic activity, acting on a tRNA
